positive regulation of regulatory T cell differentiation
Danio rerio, Gene Ontology annotations

Any process that activates or increases the frequency, rate or extent of differentiation of regulatory T cells.

Identifier: GO:0045591
Synonyms: positive regulation of regulatory T lymphocyte differentiation; positive regulation of regulatory T-cell differentiation; positive regulation of regulatory T-lymphocyte differentiation; positive regulation of suppressor T cell differentiation; positive regulation of suppressor T-cell differentiation; up regulation of regulatory T cell differentiation
Parent terms: is a positive regulation of T cell differentiation; is a regulation of regulatory T cell differentiation
Regulates: positively regulates regulatory T cell differentiation
Aspect: biological process
Evidence codes: ISS sequence or structural similarity

Genes annotated directly (2):
- ambra1a (autophagy and beclin 1 regulator 1a): involved in, ISS
- ambra1b (autophagy and beclin 1 regulator 1b): involved in, ISS
